Organism: Homo sapiens
Source: HGNC gene groups

Members (4):
PATE1, PATE2, PATE3, PATE4

Gene group: PATE family (PATE)
References: PMID:22402205.
Identifier: HGNC group 674
